Organism: Dictyostelium discoideum
Source: Gene Ontology annotations
Aspect: molecular function
Evidence codes: IBA biological aspect of ancestor; IEA electronic annotation; ISS sequence or structural similarity

Genes annotated directly (1):
- hemA: enables, IEA; ISS; IBA

GO term: 5-aminolevulinate synthase activity
Catalysis of the reaction: glycine + H+ + succinyl-CoA = 5-aminolevulinate + CO2 + CoA.
Identifier: GO:0003870
Parent terms: is a N-succinyltransferase activity
